Pe, Embryos
Mus musculus, singleCellBase

Papers: Generation of Blastocyst-like Structures from Mouse Embryonic and Adult Cell Cultures
Tissue: Embryos

Markers, PMID 31626770 (5):
- Krt8 (keratin 8)
- Gapth
- Krt18 (keratin 18)
- Ppia (peptidylprolyl isomerase A)
- Dab2 (disabled 2, mitogen-responsive phosphoprotein)
